GO term: positive regulation of satellite cell activation involved in skeletal muscle regeneration
Species: Rattus norvegicus
Database: Gene Ontology annotations
Description: Any process that activates, maintains or increases the frequency, rate or extent of activation of satellite cell involved in skeletal muscle regeneration. The activation of satellite cell is the process that initiates satellite cell division by causing it to move from quiescence to the G1 stage of the cell cycle. The cell swells and there are a number of other small changes. The cells then start to divide. Following cell division the cells will differentiate.
Identifier: GO:0014718
Parent terms: is a regulation of satellite cell activation involved in skeletal muscle regeneration; is a positive regulation of skeletal muscle tissue regeneration; is a positive regulation of cell activation
Regulates: positively regulates satellite cell activation involved in skeletal muscle regeneration
Aspect: biological process
Evidence codes: IEA electronic annotation; ISO sequence orthology; ISS sequence or structural similarity

Genes annotated directly (2):
- Capn3 (calpain 3): involved in, ISS; ISO
- Sox15 (SRY-box transcription factor 15): involved in, IEA; ISO
